17086209-Table1b
Homo sapiens, Harmonizome dataset GeneSigDB Published Gene Signatures

Study: PMID:17086209
Link: http://genesigdb.org/genesigdb/signaturedetail.jsp?signatureId=17086209-Table1b
Set type: PubMedID
Association: gene-PubMedID associations by PubMedID of publication reporting gene signature
Measurement: association by data aggregation

Genes (9):
- CRYBB2 (crystallin beta B2)
- ESRP1 (epithelial splicing regulatory protein 1)
- FXR1 (FMR1 autosomal homolog 1)
- HOXA3 (homeobox A3)
- MAP1S (microtubule associated protein 1S)
- MARCKS (myristoylated alanine rich protein kinase C substrate)
- SHROOM3 (shroom family member 3)
- TGFBR2 (transforming growth factor beta receptor 2)
- ZNF703 (zinc finger protein 703)
